MP:0002563 shortened circadian period
Mus musculus, Enrichr library MGI Mammalian Phenotype 2017

Set type: genes associated with a phenotype

Genes (20):
Adcyap1, Adcyap1r1, Cry1, Csnk1e, Dbp, Fbxl21, Maged1, Ncor1, Nono, Nr1d1, Nr2f6, Opn4, Per1, Per2, Per3, Pou4f2, Rab3a, Syt10, Vip, Zfhx3
